GO term: male meiotic nuclear division
Species: Arabidopsis thaliana
Database: Gene Ontology annotations
Description: A cell cycle process by which the cell nucleus divides as part of a meiotic cell cycle in the male germline.
Identifier: GO:0007140
Parent terms: is a meiotic nuclear division; part of male gamete generation
Child terms with annotated genes: spindle assembly involved in male meiosis (1); male meiosis chromosome segregation (1); male meiosis cytokinesis (7); male meiosis I (1); male meiosis II (5)
Aspect: biological process
Evidence codes: IBA biological aspect of ancestor; IEA electronic annotation; IMP mutant phenotype

Genes annotated directly (11):
- AT1G12790 (DNA ligase-like protein): involved in, IMP PMID:16394097
- AT1G64625 (Serine/threonine-protein kinase WNK (With No Lysine)-like protein): acts upstream of or within, IMP PMID:26382719
- AtSPO22 (Tetratricopeptide repeat (TPR)-like superfamily protein): acts upstream of or within, IMP PMID:17530928
- CYCA1;2 (CYCLIN A1;2): acts upstream of or within, IMP PMID:11706195
- MCM8 (minichromosome maintenance 8): acts upstream of or within, IMP PMID:23300481
- MMD1 (RING/FYVE/PHD zinc finger superfamily protein): acts upstream of or within, IMP PMID:12782723
- MPS1 (multipolar spindle 1): acts upstream of or within, IMP PMID:19763177 | involved in, IBA
- MS5 (Tetratricopeptide repeat (TPR)-like superfamily protein): involved in, IMP PMID:21119056; IMP PMID:9451956
- RAD51C (RAS associated with diabetes protein 51C): acts upstream of or within, IMP PMID:15923332
- SKP1 (S phase kinase-associated protein 1): acts upstream of or within, IMP PMID:10500191
- XRI1 (x-ray induced transcript 1): acts upstream of or within, IMP PMID:19187040 | involved in, IEA

Genes annotated directly: involved in, IEA (4):
RPA1A, RPA70C, AT2G01990, AT4G19130

Further genes annotated to more specific terms (13):
FU, AT3G20150, MPK4, MKK6, KINESIN-12B, TES, PAKRP1, JASON, AT2G33400, AT2G30820, ATK1, AT1G04030, AT5G44040
